# Galloway-Mowat syndrome 6

Organism: Rattus norvegicus
Source: Alliance of Genome Resources disease annotations
Evidence codes: IEA electronic annotation

A Galloway-Mowat syndrome that has material basis in homozygous or compound heterozygous mutation in the WDR4 gene on chromosome 21q22.

Associated genes (1):
- Wdr4 (WDR4 tRNA N7-guanosine methyltransferase non-catalytic subunit): implicated via orthology, IEA based on WDR4 (Hsa)

Identifier: DOID:0061289
Synonyms: GAMOS6
Parent terms: is a autosomal recessive disease; is a Galloway-Mowat syndrome
